Kindler syndrome
Caenorhabditis elegans, Alliance of Genome Resources disease annotations

A skin disease characterized by congenital blistering, skin atrophy, photosensitivity, skin fragility, and scaling.

Identifier: DOID:0060472
Synonyms: Bullous acrokeratotic poikiloderma of kindler and weary; Congenital bullous poikiloderma; FERMT1-RELATED CONDITION; FERMT1-RELATED DISORDERS; hereditary acrokeratotic poikiloderma of Kindler-Weary; Kindler's syndrome
Parent terms: is a epidermolysis bullosa; is a photosensitivity disease; is a periodontal disease; is a Blister
Evidence codes: IEA electronic annotation; IMP mutant phenotype

Associated genes (1):
- unc-112 (Protein unc-112): implicated, IMP (kq715) PMID:32656510 | implicated via orthology, IEA based on FERMT1 (Hsa), Fermt1 (Mmu)
